# tuberous sclerosis

Organism: Saccharomyces cerevisiae S288C
Source: Alliance of Genome Resources disease annotations
Evidence codes: IEA electronic annotation

A hamartoma syndrome that is characterized by the growth of numerous noncancerous tumors in many parts of the body.

Associated genes (3):
- RHB1 (putative GTPase RHB1): implicated via orthology, IEA based on Rheb (Dme)
- TOR2 (phosphatidylinositol kinase-related protein kinase TOR2): implicated via orthology, IEA based on Mtor (Rno)
- TOR1 (phosphatidylinositol kinase-related protein kinase TOR1): implicated via orthology, IEA based on Mtor (Rno)

Identifier: DOID:13515
Synonyms: adenoma sebaceum; Bourneville's Disease; Bourneville's Syndrome; Bourneville disease; Bourneville phacomatosis; Bourneville phakomatosis
Parent terms: is a autosomal dominant disease; is a hamartoma syndrome; is a Multiple Primary Neoplasms; is a Nervous System Heredodegenerative Disorders; is a Neurocutaneous Syndromes; is a Malformations of Cortical Development, Group I; is a Hereditary Neoplastic Syndromes
